Organism: Homo sapiens
Source: GenCC gene-disease validity submissions

Genes (1):
- RPL13 (ribosomal protein L13): moderate (autosomal dominant, Franklin by Genoox) PMID:31630789

Disease: spondyloepiphyseal dysplasia
Identifier: MONDO:0016761
